Cell type: Vascular cell, Retina
Species: Homo sapiens
Database: CellMarker 2.0
Papers: Single-cell transcriptomic atlas of the human retina identifies cell types associated with age-related macular degeneration. Nature communications 2019 (PMID 31653841)
Tissue: Retina
Condition: normal

Marker genes (5):
- ADAMTS9 (ADAM metallopeptidase with thrombospondin type 1 motif 9): experiment (PMID 31653841)
- CD34 (CD34 molecule): experiment (PMID 31653841)
- CDH5 (cadherin 5): experiment (PMID 31653841)
- RGS5 (regulator of G protein signaling 5): experiment (PMID 31653841)
- TM4SF1 (transmembrane 4 L six family member 1): experiment (PMID 31653841)
